# E2F6 (part 2 of 4)

Organism: Homo sapiens
Source: Harmonizome dataset ENCODE Transcription Factor Targets
Set type: transcription factor
Association: target gene-transcription factor associations by binding of transcription factor near transcription start site of gene
Measurement: transcription factor DNA-binding by ChIP-seq

E2F transcription factor 6. This gene encodes a member of a family of transcription factors that play a crucial role in the control of the cell cycle. The protein encoded by this gene lacks the transactivation and tumor suppressor protein association domains found in other family members, and contains a modular suppression domain that functions in the inhibition of transcription. It interacts in a complex with chromatin modifying factors. There are pseudogenes for this gene on chromosomes 22 and X. Alternative splicing results in multiple transcript variants. [provided by RefSeq, May 2013] (NCBI Entrez Gene Database, 1876)

Genes, continued:
NTN1, EIF5A, AKAP12, CPLX2, CBX3, PSPC1, CARHSP1, BHLHA9, GIN1, B3GNT1, ATP5F1C, OXR1, APC2, SHOX, IRF1, RGMA, RPL9, PYCR3, HORMAD2, PTP4A2, PRPF31, NAAA, PDLIM5, BHLHE41, LOX,
CCDC7, MIR365A, SLX9, PTRH1, DPM2, NAXD, EIF4G2, PCSK9, ABCB9, LRP11, KBTBD8, HADHA, POC1A, RPS4X, RHOBTB1, KCNF1, ACHE, ARPC5, PALS2, SEC62, LOC284837, IFT38, MACROD1, NHSL2, AAAS,
ACO1, LARS1, C5AR2, EYA3, NME1-NME2, GPALPP1, ELOVL2, RNU12, ALDH7A1, GNL2, DCUN1D4, BBLN, LAMA3, PTK7, METTL26, ASTN2, ADD1, HARS2, ITPKA, MEF2B, EFR3B, BBS1, DZIP1, CD34, KCNE4,
NAGLU, PELI1, PAQR3, CNOT8, GRB7, BTBD8, COMP, ESYT1, CA12, PEPD, ERRFI1, EBF4, SDK2, CSNK1G3, EZH2, JUNB, MFSD2A, NETO1, NUDT4B, COL1A2, GDPD1, ENO2, H3-3B, NECAB2, LIN54,
PDLIM4, PRR12, ISOC2, RRN3, C1QL2, AZI2, ADAMTS8, CDC37, NFIL3, ERP29, MSI1, DHX34, LRRC49, AEBP1, INF2, MIRLET7BHG, MIR3153, SLC75A1, SHPK, POLA2, SIGLEC6, KIF4A, ARMCX4, RAB43, NEURL3,
B4GALT7, MIX23, PLCB4, ADAM10, C1orf122, COPS8, CACNB1, CLDN6, HOXC5, ARB2A, NUF2, NIF3L1, PSG1, RPA1, SH3GL2, KRT80, EBAG9, MIR4489, CCND2, NEK3, PEMT, ACYP2, POLR2K, RNF114, GLRA3,
RSAD1, ACSL1, SCYL2, HARS1, NBPF11, CD2AP, SEPTIN7, PPP6R3, CEP250, MAST3, ARMC8, NEUROD1, LOC442497, ABHD14A-ACY1, PACS2, KCTD12, NSUN6, NSMCE3, PSMB8, NF2, LMO2, SERTM1, LOC100506746, PRRX2, RAB3A,
NUDT12, MT1F, PITPNC1, RELL1, PDXK, ACOXL, AFF1, BTG1, ATP1A3, PPP4R2, LUC7L2, ARHGAP20, NDUFS7, DISP3, BAG2, P2RX6, GNAO1-AS1, DAZAP1, ARPC4, CMTR2, ATP5IF1, RAX2, PHC1, HDHD5-AS1, RSL1D1,
GOT2, GPR143, RGS22, ACVR1, PLCB3, CTTN, NMT1, CCNF, MAPK1, PRKAA2, PBX3, PRP4K, EXOC7, BMI1, SCO2, FER, HLA-E, HAR1A, CELF6, MTHFR, SCARB1, RSPH3, GIPC2, B4GALT2, LOC100505715,
CGB2, MTERF4, DEPDC5, CDH2, DIPK1A, SCAF4, DBP, ATXN2L, BIRC6, RBM17, GNL3, KIF9, FOXN3, FUT2BP, LRCH1, EVC2, ALKBH4, HBM, GALNT14, RNF44, ARPIN, FBXL13, GLA, PIGO, BLZF1,
COA6, PFAS, ENPP2, EEF1B2, CEP57L1, PAIP2, LUZP6, DGKA, AP3M1, MICAL3, CBX2, MGLL, MRPL34, NDUFA9, GPR37, NOPCHAP1, ANXA5, ERBB4, CIMAP2, POLR3F, ANKMY1, LOC256880, EBF2, FAM219B, FIG4,
KCNH5, COX6B1, EIF4EBP2, HDAC4, MTX2, BMPR2, GUCA1A, CHTF18, PARD6A, GUSBP1, MRPS34, DTX2, ELMOD1, MIR670, INSYN2A, LOC344967, SH3BGRL2, EIF4A2, MIR933, DMRTA1, CFP, GPNMB, APOL1, MIR4727, CACNA2D3,
ZFTA, CCNJL, CNN3, FMO5, PCNA-AS1, MIR574, DDX21, DENND1B, LIME1, ATAD2B, ABCA2, NPC2, PCGF6, MIR4706, PLCL2, ATAD1, FUT8, C19orf12, MANBAL, FBXO44, DNTTIP2, MLH1, CHMP4C, MRGBP, PJA2,
LHFPL4, ACY3, NDUFAF8, ME2, ADAMTSL4, SERPINH1, EIF2S1, KLHL26, MAPK14, MEGF11, N4BP1, COQ9, LINC00475, RBM39, HRAS, SIN3A, RBP5, AMOTL2, MIR3928, SH3KBP1, FCGRT, LRRC1, RBM34, CMTR1, SNHG28,
CNR1, CRTC2, SEPTIN10, MET, SIPA1, BRCC3, ASAP1, LANCL1, EFL1, RBM18, CFL2, CNRIP1, GABPB2, COX15, UTP25, RNF32, EFNA4, DDX20, EFCAB7, PLA2G12A, GRPEL1, CAND2, PITPNB, HS3ST3B1, PGM1,
DPH7, LMBRD1, MIR4678, LRP2, CASK, RPF1, MIR3154, HGC6.3, HDAC10, RLIG1, RAB20, RABGGTA, CFDP1, SFI1, ESPNP, E2F8, MAGI2-AS3, CELSR1, IFT25, POLG, MCUR1, COPS6, MAGEA1, OR2Z1, FOXC1,
ATP10A, OLMALINC, SENP1, SERF2, GSTM1, GPM6B, KLF7, MTBP, CAPN2, DLL1, DDX39A, ITGA4, ANKRD37, MIF, MXD1, MAPRE3, CACNA2D1, CHD5, GATA1, POLD2, SEC16A, BTBD3, NDUFB8, E2F3, SGPP2,
LRRC8D, PITPNA, ERCC6L2-AS1, RALY, ANKS1A, EEF2KMT, C5orf15, SAR1A, DAG1, AKR1C4, CCS, EIF4EBP3, FOSB, LEF1, SERTAD1, LGALS9, FOXJ3, POLR2I, PUSL1, GUCY1A1, MED17, GAB3, DGKE, CBLC, CBX6,
PHF5A, GID8, KLHL27, MAP4K1, HPS1, AFG3L1P, RAB9B, SDHC, RIOX1, GAD2, KCTD13, SPMIP5, ARHGEF39, CAGE1, IGFBP4, MAGOHB, CCND1, DPP7, RNF8, PRSS56, FABP6, LOC643770, NECTIN2, CAPN5, CCDC146,
IRF7, DNAJC8, CTSL3P, PYCARD, AGPAT2, SLC61A1, HIBCH, PRR5, AQP4-AS1, IRX4, PRIMA1, CUL5, PSG9, NPPC, HP1BP3, PYROXD2, ARL4A, SPMIP4, LRP10, PHF20L1, CDK5R2, PELP1, MRPL23-AS1, FAM78A, ATP6V0C,
CNOT3, GJB3, ADGRL2, GCC2, LRRC47, KDM7A, HIC2, PKP2, C12orf60, C3orf70, IRF2BP1, G0S2, DACH2, PI4KA, MAP3K9, ATP5MF-PTCD1, PLAGL2, PPP3CA-DT, NEK11, LMO1, DHX33, NBN, FRZB, SDC1, MRPS14,
CRH, F3, CKLF-CMTM1, ARMC9, KLHL7, RGS6, RBM8A, ATG4A, FBLN1, ACTL9, DDX11, GRIK3, PEX10, KCTD19, MMP14, OAS3, RNF38, GPX4, RAB7A, CETN1, PLEKHH2, DTX4, GPR137, APRT, CA10,
FKBP1A, EHBP1L1, PGM2L1, MGAT3, COMMD5, OIP5-AS1, GALNT10, DNAH2, RAC3, DZANK1, POU4F1, NKX6-2, DOK4, DOP1A, SNHG32, PPWD1, MBOAT7, LPL, BATF2, FAM138D, IL1RN, NAA60, RPL15, MAP4K3, ARID1B,
RNFT1, ARHGAP21, CCDC17, HMGN3, NUBPL, LOC100630918, MAPK4, IRF8, ABCB10, DPY19L2P2, RIC8B, NEDD8-MDP1, MLLT10, IQGAP2, E2F5, QSOX2, ABCC5, DR1, DDX19B, DCK, H1-10, PIAS1, GNB4, LRRC4B, RIMKLA,
RASD1, RMI1, CCNQ, MTMR4, MOSPD2, DNAJB4, PALM2AKAP2, REREP3, CPT2, ATF3, GCDH, CALU, CCNT2, DDX54, GRIN3B, C21orf58, LAMA1, BOLA3, PAK4, MAP2K4, MIRLET7I, ANAPC11, FBXO42, LINC02875, AHI1-DT,
HAPSTR1, DIS3, INTS15, MOCS1, KCNC1, KSR2, RASSF10, SFXN4, KLHL8, QSER1, CNST, ADCY3, HECW1, PDXP, BRD9, MTARC1, ARL2, GP6, CEBPG, GABRA5, NEXN, NPTX1, RANGAP1, HINT1, STEEP1,
PTGES3, COX10, PTGER1, PITX3, GLMN, SEMA5B, ELAVL2, ANKRD36BP2, PANK1, CLIP2, NRF1, NCBP3, C12orf42, DEPDC4, SF3A2, PRDX1, DPY19L2, HPGD, MRPS25, FITM2, MST1, MIR4696, ADAMTS10, PLEKHG3, IFRD2,
HNRNPD, SBDSP1, ABTB1, MFAP3, NDST3, PSPH, ATP2A2, SCAP, POLH, CBR4, NUS1, PARP16, POU2F1, YWHAH-AS1, RGS9, RYBP, C3orf80, SH2D6, CIZ1, MAIP1, ESRP1, SBF2, LMF1, SERINC4, PHF8,
PABPC4, NSMCE4A, CHST3, MIR146A, OPCML, MIR4785, FAM111A, LMNA, CAMK1D, AGPS, RNF207, EAF1, B3GALT4, CELF4, ISLR2, RPS5, RILPL2, DNAJC10, C14orf39, EML6, BRI3BP, FBXO2, AGGF1, CPNE1, CDK14,
AURKC, FOXF2, CHP2, ATP8B3, PLEKHO1, H1-10-AS1, MIR129-2, MLLT1, KIF18A, IRAK3, IER2, EARS2, PNP, FUT1, ORC2, MRPS12, CENPK, PCM1, LLPH, ATP11A, ERCC3, ADAMTS14, KCTD6, NABP1, PFN3,
POLR2G, MIR4472-2, PKN1, SCMH1, ENTPD3, PUM3, RDH11, BNC2, RTKN, ADRA1D, MIR4740, PCLO, PPIL4, LRG1, IKBIP, NSUN3, GRHPR, DTNBP1, DRD1, PPIL2, EML4, AGRN, ENDOG, HNRNPA0, SACK1H,
RNF138P1, NLGN3, ERAP1, LOC100289230, CFL1, SDHAP1, RIOX2, PFKM, AAGAB, MIR200B, FXYD5, NFATC2, FPGT, PDK3, BNIP1, MIR1908, SAGE1, CHRNB1, SFPQ, FANCC, MRFAP1L1, CUL4A, PTGS2, MEPE, F13A1,
NSA2, RRM2, ASXL2, RB1, NXT1, KIF24, ASH1L, HASPIN, ARHGEF28, FAS, DHX8, BRPF1, EPN1, BEND6, HSD11B2, GPT2, CMC2, PCK2, CDC16, MCU, SEMA4F, CTSD, RUMY4, SEZ6, CTSO,
CORO7, MTARC2, PEX19, CHST9, FRAT1, CALML4, GALNT3, LINC00324, MIR4710, TLCD3A, ADGRF3, ARL14EP, EFNB1, RPRD1A, LAMTOR2, KCNA7, FGF22, BAHCC1, RPS23, MIR4482, DPY30, BHMT, FBXO41, PCDH1, MMUT,
B3GALT6, KIF2A, RNU6ATAC, PYY2, LINC02693, POLR2J, NME1, SESN3, FN3KRP, RNPEPL1, FNBP4, PTCD3, MED29, MIR4500HG, NELFCD, CDH3, MIR3199-1, PAQR8, FAXC, OSBPL6, CLTA, PRRC2C, B3GNT5, CLDN23, CAB39,
TEKTL1, BACE1, FAM177A1, CRYBB2P1, ACTC1, MIR1284, NOTCH2, HIPK1, CCDC68, APPL2, ARF6, AFF2, PLA2G1B, NIT1, PLVAP, CCDC32, LRIG3, BTN2A2, CITED4, PCDHGA8, MYPOP, RTL8C, PREX2, BANP, MYNN,
PENK, KIF18B, LY6E, INTS5, ANKRD20A11P, ANKRD18B, SF3B3, HEATR1, LZTFL1, IL15, PDZRN4, LIMS1, DHX32, MRPL3, MIR3180-5, CIRSR, DNAH17, COQ2, MRPL53, PSME1, MTA1, NDUFC1, ARID3A, MTMR2, LOC153684,
DAB2, ARHGAP28, LOC100133091, TMEM267, RNF19A, LOC100507377, MOGS, ARHGAP19, ACAP3, ARTN, MCM5, RPS9, FZD5, PCNX3, RNF185, MAPK7, CNPY4, MIR762, ADGRB2, C1QL4, CLOCK, HECTD2, S100A1, MFSD6, GSS,
C6orf141, ACSS1, G3BP1, CLVS2, LINC01011, MROH6, ADAMTS20, ANXA7, LEPROT, PARD3, SDR39U1, SCRIB, DPM1, GCSH, CEP120, C18orf63, CDK9, FST, APOA1, RPL12, DHRS7B, CAPZB, C22orf39, NAGPA, MICU1,
ALMS1, LOC100129046, NR4A1, BEND3, PWWP2A, MIR4757, MIR4741, ABCB8, INA, RTN2, PSME2, DERL1, CAMSAP3, RBL2, MAMDC2, EPSTI1, CD164L2, CDK16, AGPAT1, SGMS2, LINC00313, RPS25, SEPTIN12, SHOC2, FEZF1,
RAB21, SDHA, ANO2, PAG1, OLFML2B, ARHGAP36, MYRF-AS1, MIR1539, HERC2P2, FNDC8, MIR4738, EGLN3, ADORA2A-AS1, FANCE, MAFA, PARS2, PRRC1, MIR451A, EIF4E1B, EMP3, ANKS3, SCPEP1, LOC100130700, MTHFD1L, NUDT4,
OSGIN2, CEBPZ, LEPR, CENPV, CDK18, LOC100507346, FAM220A, HABP4, IMPDH1, CYS1, GANAB, CENPT, ARFGEF2, AQP6, APC, OSGEP, LSM6, LOC339803, SKAP1, NFKB1, SDE2, POC1B-GALNT4, GPHRA, RNASEK-C17orf49, DCAF12L2,
AHCTF1, LOC642852, CCDC87, MZT2B, EOLA1, CLDN11, EXD3, KDSR, GPRC5C, RBM22, SART3, FOSL2, DNAJB11, LMAN2L, RTBDN, PDE6D, C12orf56, KARS1, AKR7A3, PTENP1, MGAT1, ALOX12, ADAMTSL1, GTF2H2C_2, RPP38,
GFOD2, PRR11, NLRP11, COPB2, C10orf95, PAFAH2, ADRB2, PRXL2C, CCDC127, BAG4, CHRM1, MRPL10, PRKX, ABL1, ENKD1, CISD1, ETV5, MGST1, NARS2, PYGL, RCC1, NMNAT1, BBIP1, LAS1L, MIR4256,
PDE4B, NINL, CLTB, HNRNPUL2, FGF21, MIER1, CCNDBP1, AKT2, MKKS, RHOF, KIAA0232, ARMCX1, LYRM9, FAM78B, DSTN, MYO18A, PIK3R1, CFAP263, CHST6, PIGV, MAP1LC3B2, FAM120AOS, PALB2, PPP1R36, BBS5,
MYL5, MRPS17, CCT4, IDE, NECTIN1, ORC5, MCMBP, CCDC86, HNRNPH1, BLOC1S1, ATMIN, ETFA, CLIP4, ALDH6A1, APOOL, DBF4, PHF2P1, MIR663B, PRPF18, HAT1, OBI1, ALX3, MEMO1, DNAJB6, RRP12,
RAD17, CCDC178, NUP155, MIR3143, MIR1292, MXRA7, DNAAF5, PLPP4, MIR4309, HES5, EPM2AIP1, HELT, DGKZ, ATOSA, IRF5, HYCC2, CMPK1, PAFAH1B1, PDE8A, PHPT1, CD2BP2, RRM1, LOC100422737, KIF3A, MRPL14,
MEST, MIR1181, RTL5, PPM1J, PLA2G4C, FEV, MLF2, BRD3, H2AC6, LOXL3, RNASE4, NHP2, KIZ, MRPL50, PAK5, SHISA2, BLMH, LOC728323, KCTD17, RGS7, CYB5R3, ADARB1, HAPLN3, NHSL1-AS1, NUDT16,
CDKN3, SARM1, PSMC1, AGFG2, C2orf72, PARL, MUC1, APLF, FLJ22184, ACTR2, COA4, CCNO, CORO1B, MIR3651, MIR4522, GPKOW, FGD6, PRRG3, OVCA2, SHISA8, POFUT4, LRRC45, COQ4, COPZ2, REC114,
CSNK1G2, BRK1, RETSAT, DEPDC1, DDX10, ACTN1, EIF2S2, ANG, LPIN3, CPA1, SLC9A3-OT1, GBA2, COL19A1, LINGO3, ADISSP, NADK2, PYCR2, LGALS12, PRRX1, H3C12, JAZF1-AS1, MTRR, GPD1L, PDZD9, AP3B2,
RDM1, ACVRL1, B3GNT9, MDP1, PRCD, UQCC4, GGPS1, AGL, MIR760, CDC123, KRAS, MIR4664, RNF216, MYCN, ACY1, SF3B4, KANSL1L, CFAP45, MC5R, LOC285626, SIRAL1, NAA15, LOC100287015, ECRG4, MXD3,
MRPS30, NECTIN3-AS1, H6PD, CSRNP2, ANKRD63, FYTTD1, FAM161B, LPP-AS2, ATP1B2, GULP1, PPARA, CACTIN-AS1, PHETA2, NKAPD1, BIN3, PKIG, S100A3, DPCD, CDO1, LCTL, NSRP1, CYBRD1, ARAP1, NQO2, IGSF9,
MUS81, PHF13, EIF2B1, PCNA, CREG1, ACTA1, PGD, ALYREF, SCAMP3, DRC9, CDC73, AKAP8, ENO1, BBS9, RPL21, CHKB-CPT1B, MORN1, CAMSAP1, HES6, MADD, PTCH2, OCA2, ETV7, BPGM, PSMG3,
LENG1, ATP6V0E1, C8G, PDCD10, INTS9, GLMP, IFNLR1, NRSN2, COL6A4P1, MKRN1, LMNTD2, LRBA, GAP43, PAGE4, MPHOSPH6, ELOVL6, KIAA0040, HACD2, KCTD9, RMND1, MIR142, APOM, EDA, DCPH1, IGFBP3,
RTF2, GPS1, GRB14, BRAT1, LOC286190, NEK4, MYOM3, FHOD1, AMPH, CENPBD1P, DNAJA2, IL4R, RPS7, FASTKD5, SCN3B, GFI1B, CGREF1, HCRT, RAP1GAP, DNAJA1, MIR3175, FAM222B, CRABP2, ANP32E, DYNC2LI1,
ARSD, LOC100631378, KAT6B, P2RY2, CHLSN, P3H2, SEMA3F, SLC49A4, PROX1, KRTCAP3, ADAMTS17, RRP7BP, PP12613, ABCA5, KRTCAP2, LRRC46, LINC00239, RNF146, PACS1, GALR1, PCDHA11, BEST4, RNF212, DCAF10, BAGE5,
CCDC110, HERPUD1, LAYN, MALT1, PRDM16, NOP14-AS1, ODF2, EAF2, NPY, LOC100505795, ASB6, LOC643387, PRRG1, LINC00114, FAM221A, MRPL49, RARRES1, SAV1, PAXIP1, NEFM, ELP3, EMG1, ONECUT1, RDH14, EIF3G,
DNAJC12, PXN, SAP130, RIPPLY2, NT5E, SFR1, GTPBP4, MRAP2, GLB1L3, ARFGAP2, PLEKHM3, RRN3P1, RGS9BP, EED, PGGT1B, LHFPL5, MIR326, MRPL58, KCNH2, BCRP2, KCNH3, METTL9, ADAP2, ASCL2, ABHD15,
LMLN, CTNNA2, CDKN2A, PRDX3, MIR130B, CYBC1, EPHA7, ATF7, HOXB6, RNF151, CMTM7, MARCHF6, BBS10, OTX2-AS1, SCLY, IFITM2, ICA1, HNRNPR, FASTKD2, REL, MIR3661, HLA-L, FGF18, RALB, MARCHF5,
F11R, PTMS, NDUFA12, KANK3, CCDC85B, KDM4A, NFATC3, ACP6, CROCCP2, JMJD8, MAMSTR, MC3R, MIR124-3, PCIF1, GALNT7, LOC283731, ASB3, ENY2, SH2B1, ARMH3, ATP6V1H, CDCA3, POLR2E, HS3ST3A1, DPP6,
DELE1, FBXO8, NANOS1, RBMXL1, ARF3, BCL10, ANKMY2, KIT, MICOS13, DDX55, NTN4, LOC100630923, CTSV, MYO10, DDX56, IFITM3, IGHMBP2, DDX1, MSL3, CDK12, ITGB5, NTAN1, LOC727710, NFIC, MAPK12,
ZNF473CR, RAP1B, SEMA4C, NCK2, RPS6KA1, PHF12, RPSA, MRM2, MYCBP2, MSN, ACAP2, CNIH4, ODAD3, FKBP9, PAN2, CATSPER2P1, PNKD, ABCA1, C11orf24, AMMECR1L, NOLC1, ALG12, DHRSX, ENO4, MED4,
HTT, MIR3667HG, LMNB1, EMILIN1, ATF5, EEIG1, PRDM12, DOCK6, H2AC12, MIEF1, CIMAP1B, LRP3, HNF1B, LOC93622, AFF4, HSPA1L, MIR618, ARRDC1-AS1, NUP54, PCYOX1L, LTB4R, FBXO45, DUSP3, NHLRC2, SCUBE2,
GSE1, FAM217B, PSEN2, LINC01816, IPO11, MRPS5, MT3, INTS8, COX6C, ATP6V0A1, MTOR, ATAD2, LOC100507501, GYS1, ADRM1, DPYD, AFAP1L1, SH2D5, PRRT2, BFAR, RELL2, BTBD10, PRORSD1P, REPIN1, LRRC3,
HTRA2, LOC644189, RIC1, MIR3652, PSCA, OPTN, MARCHF3, PON3, NDUFAF5, GK, NPPA-AS1, PLA2G4F, PCSK1, PIH1D1, C1orf21, MIR3677, MIR210HG, COQ7, CSDE1, SCTR, NAMPT, CHMP1B, DCUN1D2, COX7A2, FAM218A,
PATZ1, FBXW4, EFCC1, HSD17B4, HSDL2, PAGE1, NRDE2, SLC66A2, LOC100131655, NAA38, RBPMS2, COMMD6, MIR4536-1, PPM1L, ARRDC3, H4C4, SDSL, PSMD7, KAZALD1, C1QBP, BAIAP2L1, RGL1, GEMIN7, ITGA6, GGT8P,
SENP3-EIF4A1, MTDH, ALDH9A1, RBM26-AS1, CECR7, FGGY, NDUFB10, CASP6, PNKP, CFAP70, GNAL, ISG15, CLCN3, LOC100505549, NOC4L, MAD2L1, GPATCH1, DPH1, LOC100129917, PPP1R15A, CLCC1, ITGB1BP1, PTGES2, NUDT17, ONECUT3,
C11orf68, HSPB7, ANKRD26, EPHX1, C1orf220, BMP4, RNF122, CRIP2, DPY19L2P4, PACSIN2, FSD1L, IKZF4, LSM10, ELL3, CPSF7, RASSF4, ACAD8, PGGHG, LOC100131347, E4F1, CTRC, PROSER3, PDHA1, CC2D1A, EPB41L5,
MYORG, PRKAG1, LBX1, GNPDA1, SCGB3A1, PYGB, IL6R, EMX1, DARS1, METTL25B, ORAI3, PITPNM1, DIAPH2, PILRB, DNAJC4, FAM86B2, HHEX, FOXM1, NOD1, PGLYRP1, DEF8, RHOV, LYNX1, MDGA1, CARD10,
CASC2, SEC22C, HINFP, HSPG2, POPDC3, MBNL3, NTRK3, SERHL2, FAM110B, CBLL1, CXCL5, PACSIN3, NKX3-2, CDK2, HDAC5, CDK5RAP3, LANCL3, FGFRL1, ISM2, FBXO4, COMTD1, RBBP4, DHCR24, BDNF, CBY1,
DKK3, DMRTA2, RNF216P1, CTPS2, DCTPP1, ELP5, NXPE3, RGS17, HSPA5, RHOBTB2, KLF2, CD200, EFCAB11, COL16A1, LOC286059, CRPPA, MIR1260B, ATP6AP1, PPP1R37, EMC3, OSBPL9, CSNK1G1, FGFBP3, FZD3, HNRNPA3,
RAPGEF4, CNP, RBM12B, ATXN1, NBEAL1, BOD1, S100A14, OXA1L, DSCAM, FCRLB, FIBP, RAC2, PAN3-AS1, FNDC3B, DPYSL5, PHOSPHO1, RAB23, CLSTN1, FKBPL, CILP2, DMAC2L, ERH, AK4, GTF2E2, CFAP97D1,
GLS2, NR1H2, EPHA5, NELFA, OSER1, EVI5L, KHDRBS3, ASPM, CRACR2A, FAM156A, C8orf33, EPS8, NOL4, LOC100132077, COL18A1, KRT17, EPB41L4A, ADCY5, LGALSL, MLLT6, EFCAB10, FABP3, BRF1, PTPN23, MYDGF,
CC2D1B, ANKS6, ABCA7, KIFBP, LRRC55, AASDH, CRKL, PAPLN, ANKRD17, C7orf57, PKM, RPL7, EXOC1, CGB7, DNAH7, MBLAC2, CYSRT1, RNF113A, GUCD1, CCDC85A, CKM, LRRC8B, INPP4B, G2E3, COPG1,
MIR4523, PIWIL4, MKRN3, PTPN5, PCNX1, H3C1, PLSCR3, POLR3E, LINC00235, NICOL1, KRR1, C5orf24, P4HTM, IPPK, MIR155HG, RBM42, KIF16B, PDGFB, ETS2, FAM168B, PREPL, MIR345, DKC1, IQCE, LRRC25,
DESI1, CLPX, NUP50, DBN1, CDR2L, IP6K1, LYN, PHF10, MFHAS1, DSC3, MARVELD2, PLPPR4, GSTK1, DET1, ANKRD31, GET3, ASL, PMVK, MIR3190, HELB, PLBD2, PLAT, ATP5F1E, GAGE2C, AAK1,
MKI67, LATS1, IK, EIF2AK3, MAP3K3, AREG, PUF60, S100PBP, NHLRC4, CBX5, TLE5, GEMIN8P4, CARD19, PRKCE, HIGD2B, RNF182, MMAB, ABHD17A, AKAP17A, NDUFC2-KCTD14, GRM8, HFE, AGBL3, DUSP6, MIR4492,
HAUS8, BLVRB, POLDIP3, ADO, EYA4, PIK3C3, LOC391322, SEC23B, LZTR1, IQCK, CHRM2, DMTF1, PSMA2, CENPQ, SDC3, FIGLA, PMM1, PTEN, PMEL, KCTD21, RXFP3, B3GNT2, DDX6, H2AC16, MIDN,
MORN5, PRKAA1, LOC100131691, MCM4, CAPN1, FGF11, SBSPON, ITGA1, FBXO10, GYPC, LOC643923, BAD, DIO3, MEPCE, RPS10, MAP6, RGS2, CLINT1, CEP15, GAK, MTNR1A, PEF1, KBTBD4, FAT4, COG2,
FAM131C, RASL11B, HMGN2, MAMLD1, EN1, MEIS1, IZUMO2, HDHD3, ERG, LOC646903, NUP98, ARHGAP11B, GNA13, RBCK1, IL17RD, CLCF1, CTSL, COIL, ROR2, LRIG2, NKX6-1, NCLN, CSAD, PLEKHF1, SDF2,
PABPC1, FNDC1, ALKBH3, AIFM3, NEDD4, CD82, PPP3CB, PNN, CDC42BPG, CDK2AP2, DNAJC11, GSTM4, PRKCG, NME4, CTNNBIP1, PNPLA8, CD99L2, KCNJ6, PLRG1, IRAK1, ARMC10, KCNK1, BAP1, LAPTM4A, CLCNKB,
ESCO1, AAR2, MIEN1, SHKBP1, BCR, ACSM3, C10orf88, ARHGEF11, EEF2, LINC00111, FNDC5, RECQL4, OSR2, KCNC4, EEF1A1, IPO13, RUNDC3B, ENOX1, CIPC, NEK6, MROH7, MRPL23, FBXO7, LINC01194, ALDH4A1,
CCDC66, MTSS1, RABL6, PFN4, CPNE3, GAL, MRPS11, FAM171A2, PRR16, NSG1, ISOC1, MIR4646, NBR1, FBN1, LIX1L, NKX2-6, ANKRD34B, PXMP4, ETV2, NMRK1, PPA1, COL6A5, NUDCD3, CDX2, OTUD5,
GTF3A, DUSP14, EDIL3, HMGCR, RIBC1, RAF1, PER1, SCO1, HRCT1, MIS12, EIF4EBP1, HPRT1, RUNDC3A, CKLF, SEC13, HOTTIP, DDX24, ARHGAP12, SHROOM1, NACA4P, PPP1R35, CHEK2, MRGPRG-AS1, FNBP1L, ARHGEF10,
TMEM272, MIR4734, CENPI, CCDC8, NALF1, CEP68, FRMPD4, MOK, PSMC3, NR2C2AP, PLAGL1, GORASP2, ATP6V1G2, SEC24B, MAPK8IP3, C18ORF21, MMS22L, P2RY11, E2F4, FOXL2NB, GGNBP2, COL25A1, ERG28, SCN8A, FRMD6-AS1,
DNAJC21, SARS2, CCDC71L, ADARB2, SAMD1, KLHL9, PXK, CNOT1, RORB, DOC2GP, PPIL1, MARCKSL1, CEP55, CEP20, HPSE, C2orf69, PDZD4, MRPS16, RNF113B, C1orf94, PTGER4, KLHDC7B, NKX6-3, FANCA, RIMS3,
KCNC3, KXD1, FOXB1, DPP8, PRDM14, MIR208A, CCR7, PNMT, LOC392232, DEPTOR, RFC5, H2BC11, HGS, PDZD11, AP1S2, MAX, PSAT1, CDK5, KIAA1210, PCYT2, FKBP15, PREX1, LOC644961, GFRA2, RPA2,
GFPT2, PAX9, LMNB2, RPL7L1, C19orf33, CSK, EPCIP-AS1, RBM5, SIX2, ATXN1L, NYNRIN, RCN2, CARD11, FDPS, PDSS1, KREMEN2, RAB3D, DDN, C8orf82, PDCD11, CCT7, CFAP161, FAM86EP, NPNT, FLVCR2,
PICSAR, FAM50B, KIRREL3-AS3, ESCO2, PSME3IP1, PKN3, CYP2U1, ACTR3C, FAM124B, MIA3, OSM, GNPTG, MIA2, ARL8B, BASP1-AS1, PFKP, GALE, CRTC3, NRN1, ID1, LOXL1, GINS3, ANKRD44, RNF149, EIF2S3,
PFKFB3, PSTK, ELK3, RPL6, LYPLA2, MOB3C, AFG1L, LOC100506207, GABPA, BHLHA15, CATSPERE, CENATAC, ELOVL3, CBX8, GAN, SACK1D, NIPSNAP3B, H2AC21, IKBKG, CDKN2D, LOC145845, NKAP, CEP104, CADM2, PIGA,
NAPSB, NBEAP1, PSMB2, DIPK1B, FAM168A, EML3, NGRN, ARRDC5, BTN3A1, AS3MT, LOC100506083, LDOC1, MVD, RGCC, NAIF1, ADAMTS18, LANCL2, CAPN10, PPFIA2, KLHL25, CYYR1, GDF3, MIR4540, NAB1, MIR4674,
BMP1, DACT1, RSRC2, CACUL1, RASAL2, CNTNAP1, RPL18, POU6F1, OSBPL8, DNAJB9, PRKAR2A, BCAS4, GATAD1, CLYBL, ITPRIP, NCOR1, FLT3LG, HDAC2, JMJD4, MRPL12, BOLL, GRK5, P2RY1, PLEKHG2, ATXN7L1,
MSTO2P, LOC100505666, ACTMAP, CYFIP2, SIGIRR, GRWD1, NDEL1, ARMH4, MIR4733, KIF11, RPL13A, SH3RF3, FAM76A, MIR4519, PRMT6, ATP5MG, JAM2, TEDC1, NEIL3, RPS19, ATG4B, LOC100130093, CTPS1, GRAMD2A, NEK7,
PARP12, MIR3650, RPL26, RAE1, LIG1, FANCM, NOP10, MAL2, PRIMPOL, MRTO4, IFT172, CCDC24, KCTD7, ENKUR, LOH12CR2, PPP2R3A, AMDHD2, FBXW9, BCAS3, GOLT1A, METTL8, CEP135, SKA3, MECP2, PIGY,
CBX1, ACADL, MAD2L2, PTH2R, SH2D2A, RERE, H3C4, BCLAF1, MGC72080, RSPH14, RAB15, DNAJB2, NPTXR, RRP1, SARS1, CRLF3, DENND3, MELTF, NAT9, MRPL15, H1-3, ERO1B, FKBP4, FAM110A, MALL,
KIF1C, BOK, C2CD2L, PLD3, HACD4, MBTPS1, KCNJ4, LINC01465, CNOT6, FKBP14, LOC100289561, MRPS18C, ARHGAP4, OARD1, FAM234A, C3orf62, MIR1307, AKAP9, DEDD, OR52A5, CCNE1, EDNRA, GNPNAT1, CES2, EPHA2,
TSPOAP1, MTTP, LRRC8E, AP1G1, RRAGD, MAL, IBA57, CENPU, CTCF, GOLGA3, FMNL2, CLUL1, CORO2A, N4BP3, CACNA2D4, SCG3, HPN, MEF2D, SETD7, CIAO1, PHAF1, C2CD4D, PEBP1, ABHD18, MYO3A,
HUNK, CAMKMT, IRX2-DT, DDX60, ASCC3, SAXO6, CFAP57, CNDP2, LAMTOR4, RBM26, PDE5A, MTSS2, MIR4736, POLL, DPF3, THAP12, MIR34C, METTL4, DCUN1D1, PDCD2, AFG3L2, NXF1, DLX2, SHISAL2A, HMSD,
FEN1, PHC3, EP300, MIR3184, PGBD1, FAM169A, HYCC1, ESD, PANK2, PDIK1L, CTSB, CD55, RPL26L1, GLS, E2F7, PCYOX1, DIMT1, MYO1C, RBM46, PPAT, CXCL16, MINAR1, APTX, GCA, AGBL5,
HTR1E, COX6B2, KYAT1, HSP90AB1, TERB1, PSMA3, CNIH3, HAAO, MED23, KRTAP12-4, GLT8D1, PMF1, PLBD1, ACADM, CACNA1H, GCC1, CCDC157, DDX4, DNMBP, CENPA, BOLA1, MEIOB, EMC10, MIR3665, ARSK,
CDYL2, SLF1, NRBP2, HSPH1, CLMP, DMRTB1, GSTT1, CYTH3, RGN, AKAP1, ERCC1, RHBDD1, BABAM2, LOC200726, ANK1, LOC645166, RAB19, LAMA2, NIPA1, DHX29, RAD54B, OBSL1, DENND5A, CERT1, SIN3B,
DDIT4, POLR1B, E2F1, PPP1R26, ATG16L2, C3orf38, GUSBP11, EFTUD2, SEPSECS, CLUHP3, ANO5, CPNE7, NAT14, MPP2, ELAC1, PPP1R9B, MIR4520-1, GID4, EIF6, LEMD2, JOSD2, AMFR, COLGALT1, MFAP3L, LHFPL3,
RPL35A, S100A2, CLUH, FUNDC2P2, FTCD, NSL1, CT45A6, PDE4DIP, GLDC, MIF4GD, S1PR1, INSIG1, PRPF3, BAZ2B, CATSPERT, MPHOSPH8, NOS1AP, NPHP3-ACAD11, CCDC74A, SAP30, PSMC2, ASPNAT, DEF6, COXFA4, GTF2A1,
CEP89, PAGE2B, CNOT10, LATS2, AK7, SIVA1, CPNE8, DYNC2H1, ACADVL, GBX2, RAPGEFL1, LCMT2, FAM228A, FRMD8, NAGA, RLIM, FBXL14, NBEA, CXCL17, MAN2A1, KCNK9, NFU1, HCN1, GGA2, FARS2,
HCFC1R1, CPNE9, CANT1, S100A10, CAV1, ELP2, INO80, ARL4C, SH3GL3, MYL12B, ACSS2, GPR176, GSPT2, SH3TC1, EXOSC3, CYCS, NRBP1, NDNF, LOC647323, RASGRP2, HMGN1, GXYLT2, GARRE1, BCL2L13, CARM1,
FLJ37035, JPT2, GSDME, JRK, MORC1, DMRT1, MNX1, KLF16, RAI14, BUB3, ARHGEF1, CLASP2, GPI, GRM2, MTA2, NACA2, DCAF13, MRPS10, POMGNT2, FLNB, GTF2B, KCNJ12, LMOD1, COL4A2, MKNK1,
DCAF4, H4C7, ITPK1-AS1, MLPH, MIR425, APOBEC3B, EIF4ENIF1, HSPBAP1, CSNK1A1, ALDH5A1, CBR1, EPRS1, RNASEL, AXIN2, DRAM1, PKD2L2, NRGN, CDC20, B9D1, ALOX15P1, CLDN5, SAMD12, HCN4, LTBP1, DNA2,
RPL8, CCDC177, KIAA0586, CSAG1, ANKRD40, CUL4B, GNG5, DNAJC25, FXYD6, PABPN1, NANS, PTPDC1, KIAA0319, GRK3, RPUSD3, OLFM1, MIGA2, MPP4, SERPINB9, HOXB5, NPAS4, KLHL29, CBX7, NKIRAS2, H2AZ1,
ACTR6, PIAS2, NT5M, RNF141, LIN7A, CHCHD5, PCDHGB8P, CCDC14, ATAD3A, DSCR9, NFYA, CYP7B1, CCDC102A, NOXO1, NOP14, GNG8, ARHGAP29, MICOS10, PRKD1, PAF1, MAGT1, KBTBD2, COPS5, HIF1A, DPH6,
RFC1, CHD9, EIF3A, CHST15, GGTA1P, ANGEL1, PLEKHN1, RC3H2, COPZ1, NEURL1B, APBB1, COPS4, PRUNE1, LBX2, MCM3, LRRN2, CHL1, LCN2, SH3BP5L, AARSD1, ANKRD24, RWDD3, MID2, HELZ, FAM161A

Link: http://www.ncbi.nlm.nih.gov/gene/1876
